# NCI-N417

Organism: Homo sapiens
Source: Harmonizome dataset Klijn et al., Nat. Biotechnol., 2015 Cell Line Gene Expression Profiles
Set type: cell line
Association: gene-cell line associations by differential expression of gene across cell lines
Measurement: gene expression by RNA-seq

Small cell lung cancer cell line. (BRENDA Tissue and Enzyme Source Ontology, BTO_0003028)

High expression (1349):
RBFOX3, FABP3, TP73, KIF1B, FAM162A, GNAO1, HPCA, LRRC47, PIK3R2, PRPH, ATRX, STX1A, SCAPER, CLVS1, CABP7, ZMAT5, KLHL17, PHF13, BRWD3, TMOD2, RAB3A, DFFB, ACAP3, E2F3, TMEM170B,
LSS, SAMD11, PRRT1, ZBTB8A, CDKAL1, HMGCS1, PDE4C, CHD5, DLX4, ARL10, ZNF25, PLCH2, ZNF248, PHKA1, NCAPG, SNORD95, PPFIA4, ZNF33A, SERGEF, WRAP73, LOC440300, AFAP1, FBXO42, POLG, LOC642423,
CACNA2D2, RADX, B3GNT1, PDZD4, HR, PGK1, FAAP20, FAF1, DNAJC6, NXPH4, KCNIP2, SKI, GFOD3P, NFIX, SRPK3, GNRHR, PPAT, GOLGA2P7, MAST1, GRIN3A, CAMTA1, GLCE, PAICS, RCOR2, PDK1,
PAPSS1, UBE4B, ENO1-AS1, APOBEC2, NCS1, KHDRBS1, KIAA1614, THNSL1, PANK4, PGF, TTC21B, DYNC2H1, HMG20A, EXOC4, SLC35E2A, RPS6KL1, DCAF16, HAUS7, KCNIP2-AS1, ALDOC, PAX6, SLC35E2B, RIOK1, ABCB7, LZIC,
ZBTB21, CCNI, TMEM201, MAGI3, ENO1, ACTR3B, IGSF9, CTNNBIP1, COXFA4L2, CACNA1C, ICAM5, FAM216A, EXOSC10, HERC1, NFIA, KDM4B, ZNF398, SMC1A, SYN1, KIAA2013, TUBA1A, UNC13A, NHLH1, HSDL2-AS1, ZNF783,
CLASP2, RPL22, OCRL, BOLA3-DT, SPTBN4, MAST3, VPS26B, SERBP1, WDR47, CDH23, PRRT2, LCORL, LINC01128, EPB41, ANKRD13B, KDM5C, LOC100653137, ADNP, MAML3, PEX14, GPR153, SMAD9, NPHP4, TRIM24, PRDM12,
PEG10, LOC284600, ATP1A3, MSMO1, ACLY, RAB26, LRRC40, BOC, RAVER2, OLMALINC, GNB1, ANKRD26, FAM156A, HK2, ALMS1, ACACA, CLCN6, DDN, UCK2, FRAS1, DIAPH2, MDC1, TLCD3B, ZXDB, BSN,
NIM1K, KDM1A, FAM184B, CLSTN1, SCAMP5, MAGI1, LRP8, GPSM1, G3BP2, SRM, MIR1204, PKD1, STK26, PNCK, DPY19L3, MLLT11, NOC2L, TFR2, HSD17B7, KIRREL2, CABIN1, PTPRN, CBX5, ATP6V1G2, MAD2L2,
SREBF2, INSIG1, DEAF1, CPNE7, MYC, PARP6, TMEM151A, CKB, SND1, TICRR, SETD5, ZDBF2, PRR3, ARHGEF9, PDE8A, ZFYVE9, MFN2, GPI, NUP205, RBM20, USP46, GAMT, AASDHPPT, MAP7D2, DTX4,
THAP3, DNM1P35, PRDM2, NCAPG2, LYSMD1, TTC3, TUBB2B, TECTA, MTOR, ATG4C, PDXP, UNC5B, NUP153, PVT1, SPTBN2, FAM8A1, JUND, SCFD2, SEPTIN3, AGAP1, FDPS, APC, NDUFB6, ZYG11B, SHOX2,
ADGRB2, PPP2R5B, ATP11C, APEX2, SYP, NONO, CEP104, EIF4G3, GPR62, CDC7, GPD1L, FSD1L, RPS4X, TMEM145, ZBTB33, SLC8A2, ANK3, ELAPOR2, SEPTIN5, GTPBP1, INTS11, FLRT1, CLPB, SPEN, HECTD2,
SEPTIN8, ATG10, ATP8A1, PNMA2, SCMH1, UCHL5, DENND6A, RERE, TET1, COL16A1, SPEN-AS1, HCN3, PGAP1, WDFY3, PPFIA3, CEP85, PGM2, ZNF395, SPIN2B, ATOH8, ARHGEF3, ALPK3, IDH3G, HSD11B1L, FBXL16,
PCBP4, FBXO44, MESP1, UBA6, TDRKH, PDE2A, TBC1D25, SOX4, PER3, DCAKD, ATPAF1, TTC28, PPM1E, GNAZ, CEP120, LSM11, NOD1, BRSK2, SEPT5-GP1BB, AFF1, RLIM, PPM1L, LOC100507670, USP9X, DAB2IP,
KIAA1586, TXNDC16, EBP, CSE1L, NFIB, F12, SMA4, LOC148413, CAND2, PSD3, PUSL1, KCNQ4, LOC100293704, MAP1B, CACNA1H, TNRC6C, STX1B, THYN1, ARHGEF25, SYT7, SLC29A2, FAM87B, MTCL3, DVL1, KCNH2,
LRRC74BNL, TBC1D5, KCNIP4, MEX3A, SLC37A4, DOCK7, ZNF300, RBFA, FAM184A, SLC25A27, SYNGR1, SGCB, GTPBP3, PFDN2, STAC2, HDHD5, LURAP1L, FANCF, DEK, TRIM9, KLHL2, CNIH2, MVD, LINC00115, PSMG4,
PIK3R3, UBQLN2, HDAC6, SLC60A1, RABEP1, RFX7, CITED1, KDM7A, DYM, RPRD2, SV2A, FDFT1, DISP2, PIN4, MIR630, TBX1, SMARCC1, PPOX, NNT, NFX1, SESN3, TBC1D1, CSNK1G3, MAPRE3, HNRNPD,
USP2, NADK, LOC100653061, TRMT11, TLCD5, LOC284837, HAGHL, KLHL29, DCUN1D4, YEATS2, ATP6V0E2, SLC25A33, SKOR1, TRAP1, ALG13, MRPS27, KMT2A, LOC100128416, LINC00630, LARS1, DNAJC11, B4GALT2, KMT2C, RUSC1-AS1, PNPLA3,
KLHL8, CAMK2N2, MPI, LSM4, UNC79, TMEM52, ATAD3A, MTURN, PCCB, RNF32-DT, DMXL2, C14orf93, RRP1B, RHBDL3, SMKR1, LNPK, ADGRL1, SNX32, PSD, PRKX, TBC1D24, FOXO6, PJA1, ATL1, NRXN2,
MXI1, CACNA1I, GRB10, CEP68, BCAS3, HSF4, FNDC5, IL11RA, NOL9, ARRB2, AHDC1, BNIP3L, JADE3, PGAM2, PUM1, LINC00957, SACS, CBS, MAPT, UPF3B, VARS2, RBMX, AGL, DNAH11, VASH1,
TMEM97, PARP16, FBXL15, SYT2, NDUFA5, UBN2, FAM117B, FAM131A, RBBP4, PHF6, MCC, KDM1B, CARMIL3, RASL11B, LIMCH1, RBMXL1, WARS2, CEP44, USP31, LINC01560, GRIN2C, TMEM200B, ZMYM3, CACNB4, FDX1,
LDHA, NYNRIN, RAB8B, SLC12A5, STXBP5L, AGK, ABI2, ELK1, SAP30, DOCK3, NIN, RCAN3, ENO2, EIF2B3, PFKFB4, ZNF483, GPHN, SNN, LINC00294, ICE2, GPR155, MANEAL, STX6, EPHA10, FAM219A,
VANGL2, APBA1, GPRIN1, SETMAR, OSBPL6, BRSK1, LOC100652894, TMEM209, PDE4DIP, TOMM34, ZNF292, HSF2, CRYZL1, DUSP8, ZSWIM5, LOC100133331, GNAS, CELF3, DNAH2, RUNDC3A, JPH4, PHF14, ZNF775, CHRNB2, NKRF,
HPRT1, LRRC49, CKAP5, CIPC, DNAJC24, RLF, NDUFB11, ANP32A, ASIC1, PHTF1, ZEB1, CAMK1D, FAM171B, APC2, MBLAC2, GSTA4, CAMKK1, LANCL1, SPIN2A, SLC68A1, GPC2, LINC00963, PODXL2, PRPS1, MEX3B,
JMY, RAB11FIP4, LDB1, RPS17, FAM234B, KLHL41, RFESD, ASB3, NR3C2, ABRAXAS1, DNAJC18, ZNF687, UBAP2L, UBA1, LOC100129484, VPS37D, CELSR3, ERI3, RBFOX2, NKAIN1, WASF1, KATNB1, LRRC8B, PHF21A, RIN1,
MATR3, NRGN, PAXIP1, AGAP3, KIF5A, LOC100506985, NOA1, GPR75-ASB3, RUFY3, PLCB1, TADA1, FOXO3B, DOC2A, SRSF4, CRACD, NPPA-AS1, MAPK8IP2, USP13, BNIP3, CUL5, AMPD2, FZD3, AK2, TAB1, FHL1,
SOCS2, RPS21, PARK7, SS18L1, TTLL7, GLCCI1, AMOTL1, KPNA5, DIRAS1, MIR9-3HG, EEF1A2, SSBP3, ZNF774, RPA2, ZMIZ1, LAGE3P1, PCLO, RCCD1, GDI1, PCDHB10, DFFA, PRKAB2, CELSR2, GEMIN2P2, MAP2,
ADAM11, LOC100129216, NECTIN1, PFKM, CHAF1B, MCUB, ADAM22, RIBC1, SCARNA15, CCDC136, CNOT6L, CCNL2, CRBN, PIAS1, ARB2A, MIR3658, POLR2B, PLA2G6, GRSF1, PFKP, KIF4A, SP4, ANKRD17, EML6, VCF2,
RNF157, GNL3L, ENTREP3, ZNF445, UQCRH, SYT11, KCNH4, FEM1B, TXLNA, SEPTIN11, TOP2B, ATAD3C, LDB3, TMEFF1, RIMS3, GSE1, UBAP2, CAMLG, BTAF1, TSPAN18, CFAP96, KYAT1, C1QL4, PAK1, THAP9,
FUZ, MATCAP1, TMEM107, PRR14L, MAP2K5, SMARCA2, CSNK1E, SCN8A, PIAS2, DHCR7, KRABD3, B3GAT2, RBSN, HNRNPR, CLCC1, EZH2, ZNF41, APLP1, CPT1C, ZSCAN2, TIAM1, ARGLU1, VASH2, CCDC28B, DDX10,
CRHR1, CCDC171, LOC100506127, MNT, ACADM, OPRL1, MARCKSL1, FNIP2, CCNB1IP1, PSIP1, IPO9, ZNF74, C15orf61, MIR4442, ABCA5, DCP2, UCKL1, ZMYND8, SMIM13, TUBGCP4, SMARCAD1, SORBS1, LUC7L2, RMND5A, CGREF1,
TSEN2, INKA2, CENPC, SRCIN1, ITGA9, H1-10, SH3BGR, PEX10, KBTBD3, NR2C2AP, UBE2T, TTBK2, ELOA, RFC1, ABCA3, FANCI, DKFZP586I1420, FARSB, RAP2A, RELL1, MAP4K4, SSBP4, FNBP1L, FOCAD, CELF1,
SSU72, MYEF2, RGS16, GNL1, CRYBG3, ITGB3BP, TRAK1, LOC100507373, DPYSL2, ACAT2, RAPGEF4, NREP, HDAC8, ACYP1, L1CAM, BOLA1, MAGED1, FOXO1, MYLK3, TARS3, FMC1, MTSS2, MTMR2, THBS3, DDI2,
HUWE1, MAMSTR, CAMSAP1, ZNF182, TCF20, BLOC1S5, WDR13, FADS1, SPARCL1, PAQR3, ELOA-AS1, ANK2, GPR137C, REEP2, RPUSD4, TSPAN7, EXOC2, SNORA59A, MKLN1, FBXO41, NSMF, EVL, DNM1, LOC100506548, RTN4R,
RAB28, MTFP1, PAXBP1, DPF1, ANKLE1, AK4, NAPB, SLC2A13, SMIM45, MIR210HG, OSCP1, C19orf73, ID2, ZNF436-AS1, CASKIN1, NDUFS2, ULK3, DGAT2, TMEM198, DLX2, SAMD14, CENPV, TMED8, DYNC2I1, CDK5R1,
ST7-OT4, LOC100506379, NYAP1, TMEM151B, LOC143666, TIPRL, TTC33, TXLNG, MPP2, MIR4793, RASA4CP, C1orf159, THOC2, NACAD, TOPORS, KLHL21, KIFAP3, TMEM169, TUT4, ZNF512, NNT-AS1, SEPSECS, ACAT1, STARD9, TPSG1,
PGD, IDH2, POLI, GOLGA8A, NLN, BPHL, ENOPH1, DLAT, CHERP, FAM171A1, BEND3P3, NAIP, PRRC2B, TCF4, ERICH1, MDN1, COX5A, HMGCR, NINL, FAM219B, MSI1, MTA1, FAM13A, SLC25A53, SLC6A8,
STXBP1, NIPSNAP3B, RTN3, SLC16A1-AS1, ID1, MIR2277, PCNT, PLCXD1, ROBO1, HERC3, PLEKHG5, PKLR, PCMTD2, C19orf44, SESN1, GKAP1, SCRN3, CHD7, AANAT, CROCCP3, CUEDC2, VPS45, ZNF609, RAC3, MCUR1,
FOXN2, ADCY10P1, SHPRH, ONECUT2, KBTBD6, LOC100507460, SERAC1, ENPP1, CCP110, UBE2E2, CCNT2-AS1, SH3PXD2A, CFAP61, CPLANE1, CPE, EHMT2, TCP11L1, ZFR2, REPS1, PLD6, ANKZF1, HK1, RSBN1, RBM10, PLXNA3,
SEZ6L2, MBNL3, MRPL30, ZFHX2, LTA4H, SNORA56, PRR7, RTN2, CASZ1, CHRNA5, ADGRA3, JAG2, POFUT4, CHRM4, SIK3, ALG9, SLC35B4, GABPA, PRELID3B, MACO1, STMN1, XPNPEP1, KDM3A, KCNN1, NPR1,
PRUNE1, SLC2A4, CEP164, ZBTB46, PRO0611, EMD, ACOT7, ADAMTS13, ARHGEF12, RNMT, ZFP69B, SHMT2, ASB13, PCLAF, POLD2, CLNS1A, LOC100507564, PPP1R12B, PIANP, SUGP2, TMUB1, LINC00339, PDZD7, ASH1L, ARMCX5,
GRIK5, FASN, MVB12A, GDF9, NAT14, RPP25, RSBN1L, RTBDN, TATDN2, CASK, DACT3, RRAGD, PPME1, LINC02210, DLGAP3, RANBP9, ZNF253, SHPK, TMEM45A, KDM6B, SRGAP3, NT5DC2, NPAT, MSH5-SAPCD1, RDX,
EIF3B, PJA2, HSPB6, RBPJ, IREB2, PPP2R3B, ZNF397, FANCC, TRIM46, RALGDS, PAFAH1B2, GOLGA8B, CHRNA3, INSRR, POGZ, HDAC2, EFNB3, MYO9A, GARNL3, CA9, VGF, TUBB, GRAMD1A, CDIPTOSP, ZDHHC9,
KLHL27, DNAJC12, URB1, HECA, TBC1D19, SH3PXD2B, WDR76, VWA5B2, GAREM2, MIR3911, POLR3D, POGK, PRC1, PANK1, ASPM, XPO7, STAU1, MSH5, AGTPBP1, ALDH1L2, AMIGO1, ZKSCAN8, IPO5, DKC1, TNKS,
LOC100507217, SMG7-AS1, PDP2, NBAS, SEMA6A, TUBB2A, GDF1, SCN1B, DIP2C, FANCL, ZNF708, ZNF862, NGFR, FAM161A, CASP2, CCNB2, CDCA7L, STMN3, BLMH, UFSP2, NAV1, HSD11B2, MAPK8IP1, KDM4C, BTBD1,
GEMIN8P4, MEST, CHN1, GNG4, ZKSCAN2, MIR3917, BCORL1, FMR1, GDAP1, TBC1D30, MIF, MRI1, LYRM7, MIF-AS1, SBK1, SRRM3, ATAD3B, COCH, PTCD2, HSD17B6, DLX1, PAN2, THAP7-AS1, FGGY, BDP1,
KIDINS220, DHPS, LRRC17, SHISAL2B, RBM28, TBC1D32, TUBB3, CBR4, COPA, SRP72, KIF15, SC5D, NT5M, RTL8A, PEAK1, VAPB, PASK, LOC100506071, SARM1, MEGF11, GRPEL1, JAM3, ZNRF2, WDR35, UBE2R2,
EPB41L2, MRPS21, LINC00997, MNS1, LOC100294145, KLF11, HACE1, PGRMC1, PTBP2, ABCB6, CCSAP, PYGO2, LINC01278, HP1BP3, SYNGAP1, BEX3, TEX9, SQLE, GATAD2B, APBB3, RPLP1, TCERG1, CAMKK2, RTL8B, EVI5,
WNK2, EFCAB7, COX7B, USP49, CHN2, SATB1, BTF3L4, MYCBP2, BIVM, CERS1, GUF1, FADS2, SHF, PDIK1L, KNTC1, DCUN1D5, GATAD2A, USO1, DBT, MED12L, TMEM266, ZBTB48, MEAF6, NR2C2, SKIDA1,
VWA8, ZKSCAN3, PGAM1, TARS2, DEPDC4, TMEM59L, VARS1, ANKRD46, KIF17, NAV2, GNL3, TZMP1, BAZ1B, CPLX1, HAUS1, CDK11B, ZCCHC14, UBR4, BBS4, KLHL23, CFAP97, MIR4743, DGKZ, EEF2K, SRD5A1,
NEIL2, TMEM121B, DHX15, C1QL1, FTO, NASP, UBE2K, APTR, NFKBIL1, PRRC2A, UBA6-DT, DAGLA, CCDC181, GATD3, PHOSPHO2-KLHL23, CDT1, TSPYL2, CCNO, WDR4, MIR641, SPEG, MIR3198-2, RABGAP1L, SLC19A2, HEATR5B,
UBE2O, CDCA7, DENND4B, STAR, RBM15, LINC03124, CTIF, MMP24, GPR156, MPZL1, USP37, PTPRS, PHGDH, TIGD2, SH2D3C, LPIN1, SPATC1L, TMEM150C, ANP32E, WDR19, MTCL1, DANCR, BICD1, CCDC15, PRCC,
EPN2, TBKBP1, NOS1AP, PTENP1, SAPCD1, SYNC, COQ8A, TMTC2, ZNF713, LOC100507071, TAF9B, ZFP1, WHRN, SMAD5, LRRC20, PRP4K, ATXN7L2, ZC3H6, VPS13A-AS1, SNX30, ARF2P, SEC31A, WDR59, PRC1-AS1, GMNN,
LOC100506730, TRAPPC2, SNORD38B, COX18, USP1, CUL1, CA14, SLC25A22, CENPE, ANP32CP, RNF144A, MYH10, GAB3, SLC29A4, ZNF428, AGPAT4, C9orf72, RFX5, CEBPG, SLC16A1, KDM4A, NDRG4, RNF157-AS1, CDK8, GON4L,
MSH6, MAPKBP1, RFX3, RAPGEF5, ASPHD1, POLR3A, COBLL1, DXO, KCNH3, NEO1, HIRIP3, TMEM69, TNRC18, ATG16L2, NFYA, TTC28-AS1, OGT, SMAP2, H1-10-AS1, SLC24A5, EPS15L1, CEP290, UBE2J2, VWCE

Low expression (268):
LGALS8, ZNF20, TMEM168, CREB3, PIGG, TGIF2-RAB5IF, RAB5IF, CASP8, TAPBPL, ATP6AP2, PSMC4, HEATR1, ERGIC3, TUBGCP2, CD27-AS1, PSMD9, ADAM8, TMEM127, MAEA, UROS, LOC285074, APOBEC3D, TSPOAP1-AS1, ATG101, MIR22,
PHF11, ZNF625-ZNF20, NFKBIZ, TMEM39A, HCCS, ZNF888, DTX3L, SUPT4H1, DHX32, MCF2L2, RELB, NMI, CBLN3, TMEM138, TRIM5, VASP, HEXIM1, PARP9, RDM1, DNAJB12, CYB561A3, EXOSC3, GCSAM, ZDHHC5, CMTM6,
CNKSR3, C3orf52, TRAF1, UNC50, ABRAXAS2, CHMP6, ZNF217, HSP90B3P, SPTLC1, SIGIRR, TMBIM6, SELENOT, NEK11, ZNF808, SLC30A6, GRHPR, TESK1, TOR1A, ALG2, RYR3, LBX2, KRCC1, ZNF701, SDF2, ATF1,
PIGO, SLC35B1, UBE2L6, HLA-C, SLC12A8, RNF4, GPR137B, LBX2-AS1, RUNX1, FAM91A1, APRG1, SP140L, NIPA2, INMT-MINDY4, FOXC1, CANT1, JMJD4, PLEKHM1, TNFRSF10B, LOC100130093, TRIM21, GPR108, CD27, CHST14, ISG20,
CTNS, TNS3, VCP, NUBP1, ZNF329, VMP1, ADI1, RNF135, TMEM63A, IRF9, CD55, APOBEC3A, DLGAP1-AS1, REC8, MYD88, PSMB8-AS1, NUDT16, ZNF707, ZNF563, ARMC7, TM9SF1, MINDY4, ZBTB2, RAB43, SNF8,
TAP1, PTEN, MYL12A, GALM, RUNDC1, APOL2, PATL2, SLC61A1, LRRC37A3, TMEM87B, SLC51A, ITSN2, PSMC5, CCDC107, TMEM9B, SLC20A2, PPIG, DPP9-AS1, BECN1, ZNF641, ORMDL2, PKD1L1, STOML2, NPLOC4, PSME2,
MAPKAPK2, NIPAL1, RALGPS2, NOTCH2, CRIPAK, RNF25, RAB21, IL15RA, ZNF468, H2AC13, TRAM1, TARBP2, TCIRG1, GSDMD, ZNF320, COQ10B, CNTD1, ERAP1, ISY1-RAB43, TSNAX-DISC1, ZNF22, DNAJC10, ZCCHC9, ZNF137P, TRIM54,
IL23A, EFCAB14, CLCN4, SH2D3A, TSSC4, C1RL, SQSTM1, LHPP, CHMP4B, TMBIM1, RBM43, TMEM214, PMM2, STXBP3, ADIPOR1, TAPBP, INTS6L, PPP1R3B, PARP10, BCCIP, SAP30BP, C1RL-AS1, FABP5, EFR3A, SDHAF2,
C14orf119, DNAH12, ARHGEF39, TTC12, LOC100507507, RNF14, ZNF511, RIN3, SLC35D2, SLC25A43, IL16, LOC100507412, SP110, S100A13, MARCHF3, PSMB9, TAP2, AGA, SEC62, CFAP251, C1QTNF9B, ZSCAN5A, HLA-DOB, RAB7A, ZNF578,
SGK2, TFRC, HPX, PCYT1A, UGP2, LMCD1, TSNAX, WWC3, GSTCD, MSMP, PARP14, POP4, E2F4, PPP1R21, SLC4A1AP, UFD1, TRIM59, LLPH, SRA1, SLC39A7, CWC25, EDEM2, ARFIP2, PHC3, ORAI1,
TRIM72, SAMD9, HLA-B, ARRDC1, PSMB8, CMTR2, ILK, TYW5, TNFRSF10A-DT, TNFRSF1A, LASP1, CDV3, SFT2D1, ARPC2, LSG1, BAK1, DPP9, C2orf42
